# PRKCB (protein kinase C beta)

Organism: Homo sapiens
Source: KEA3, PhosD.All library
Content: substrates predicted by PhosD

Predicted substrates (590):
ABL1, ACTN1, ACTN2, ACTN4, ADAP1, ADRB2, AFAP1, AIRE, AKT1, AKT2, AKT3, AMPH, ANKRD6, ANKS1B, APC, ARHGAP32, ARHGEF11, ARHGEF28, ASH1L, ATF2, ATF3, ATF4, ATM, ATXN7, AURKA,
AURKB, AURKC, AXL, BACH1, BATF, BATF3, BAZ1B, BCAR1, BCAR3, BCL3, BCR, BIN1, BIRC2, BIRC3, BLNK, BMI1, BMPR2, BMX, BPTF, BRAF, BRCA1, BTK, BUB1B, BZW2, C5AR1,
CALU, CAMK2A, CAMK2B, CAMK2D, CAMK2G, CAND1, CAPN1, CARD11, CASK, CASP10, CASP2, CASP3, CASP6, CASP7, CASP8, CASR, CBL, CBLB, CCKBR, CDK1, CDK2, CDK5, CDK9, CDKN2A, CEBPA,
CEBPB, CEBPG, CEBPZ, CENPA, CFLAR, CHD3, CHUK, CISH, CLASP2, CMTM3, COP1, COPS2, COPS3, CREB1, CREB5, CREM, CRK, CRKL, CSK, CSNK1A1, CSNK1D, CSNK1E, CSNK2A1, CSNK2A2, CTCF,
CTCFL, CTNNB1, CTNND1, CTTN, CUL1, CUL2, CUL3, CUL4A, CUL4B, CUL5, CXCR4, CYTH1, CYTH2, DAAM1, DAB1, DAB2, DAB2IP, DAPP1, DBI, DCAF1, DDIT3, DDR1, DEDD, DEDD2, DGCR8,
DHX34, DHX9, DLG1, DLG2, DLG3, DLG4, DNAJC13, DNMT3A, DNMT3L, DOK1, DOK2, DPF2, DROSHA, DUSP9, DVL2, DYRK1A, E2F1, EEF2, EEF2K, EFTUD2, EGFR, EHMT1, EHMT2, EIF2AK2, EIF2B5,
EIF3G, EIF4G1, ELAVL1, ELOC, EPB41L1, EPB41L3, EPHA2, EPHA8, EPHB2, EPM2A, EPS15, EPS8, ERBB2, ERBB3, ERBB4, ERG, ETS1, EWSR1, EXOSC5, EZR, FADD, FAS, FKBP14, FLT1, FLT4,
FOS, FOSL1, FOXO1, FRS2, FUS, FYN, GAB1, GAB2, GAB3, GIT2, GJA1, GJA3, GJA5, GJB1, GLI3, GLS, GRB2, GRIN1, GRIN2B, GRIN2D, GRIN3A, GRK2, GRK5, GSK3A, GSK3B,
GTF2F2, GULP1, GYPC, H1-0, H1-1, H1-4, H1-5, H1-6, H2AC11, H2AC20, H2AC4, H2AX, H2AZ1, H2BC21, H2BC26, H2BC3, H3-3A, H3C1, H3C13, H4C16, HCK, HDAC6, HECW2, HGS, HIPK2,
HIPK3, HNRNPA1, HNRNPA2B1, HNRNPC, HNRNPD, HNRNPH1, HNRNPH2, HNRNPL, HRNR, HSF1, HSP90AA1, HSP90AB1, HSP90B1, HTT, IBTK, IGF1R, IGF2BP1, IGF2BP2, IKBKB, IKBKE, ILF2, ILF3, ILK, ING4, ING5,
INPP5D, INSR, IPCEF1, IPO4, IRAK1, IRF1, IRS1, IRS2, IRS4, ITCH, ITGA2, ITGAD, ITGAL, ITGAM, ITGAX, ITGB1, ITGB2, ITGB4, ITGB7, ITK, IVNS1ABP, JAK1, JAK2, JDP2, JUN,
JUNB, KAT6A, KAT7, KCNA5, KDM1A, KDM2B, KDM4A, KDM4C, KDM5B, KDR, KIT, KLF2, KLF5, KMT2A, KPNA2, L3MBTL1, LCK, LGR4, LMNA, LMNB1, LRRK1, LRRK2, LRSAM1, LYN, MACROH2A1,
MAP2K1, MAP2K4, MAP2K5, MAP2K7, MAP3K1, MAP3K11, MAP3K14, MAP3K4, MAP3K5, MAPK1, MAPK10, MAPK11, MAPK13, MAPK14, MAPK3, MAPK6, MAPK7, MAPK8, MAPK8IP1, MAPK8IP2, MAPK9, MAPKAPK5, MARK2, MDM4, MELK,
MET, MIB2, MLH1, MPHOSPH8, MPP1, MTF2, MTHFSD, MTOR, MTPN, MYD88, MYL9, MYLK2, NEB, NEDD4L, NEDD9, NF1, NFE2L1, NFE2L2, NFKB1, NFYB, NFYC, NIN, NKD2, NOC2L, NOD1,
NOTCH1, NOTCH2, NOTCH3, NRBP1, NSD2, NTRK1, NTRK2, NUCLEOLIN, NUMB, NXF1, OCLN, PA2G4, PABPC1, PAK1, PARP10, PASK, PAX6, PCGF2, PDGFRA, PDGFRB, PDPK1, PHF1, PHF20, PHF20L1, PHF8,
PHLPP1, PHLPP2, PI4K2B, PIK3AP1, PIK3C2A, PIK3CA, PIK3CD, PIK3CG, PIK3R1, PIK3R2, PIM2, PKN1, PLCG1, PLCG2, PML, PMS2, PPARGC1A, PPIE, PPP1R13B, PPP1R13L, PPP2R5D, PRDM2, PRDM6, PRKAA1, PRKAA2,
PRKACA, PRKCA, PRKCB, PRKCD, PRKCE, PRKCG, PRKCH, PRKCQ, PRKCZ, PRKD1, PRKD3, PRKDC, PSMD1, PSMD2, PSMD4, PTBP1, PTBP2, PTK2, PTK2B, PTPN1, PTPN11, PTPN12, PTPN6, PTPRB, PTPRG,
PTPRJ, RABGAP1, RAF1, RAG1, RAI1, RANBP1, RANBP2, RASA1, RASGRP3, RASSF1, RBCK1, RBM5, RBMX, RBPJ, RBX1, RCC1, RCHY1, RDX, RELA, RELB, RET, RING1, RIPK1, RIPK2, RNF113A,
RNF19A, RNF2, RNF20, RNF31, ROS1, RPA2, RPL23A, RPS2, RPS6KA1, RPS6KA3, RPS6KA5, RPS6KB1, RPS6KB2, S100A1, S100A10, S100A11, S100A2, SAFB2, SDC1, SDC2, SDC3, SDC4, SETD1B, SF3A2, SF3B1,
SF3B4, SFMBT1, SFPQ, SGK1, SGK3, SGSM3, SH2B2, SH3GLB2, SHC1, SLA, SLC25A12, SLC25A13, SLIRP, SMURF1, SMURF2, SNAI1, SNAI2, SNCAIP, SNRNP70, SOCS1, SOS1, SPARC, SPI1, SPTA1, SPTAN1,
SPTBN4, SRC, SRPK1, SRSF10, SRSF2, SRSF4, SRSF9, STAG1, STAT1, STAT3, STAT5A, STAT5B, STAU1, STK11, STUB1, STYK1, SUZ12, SYK, SYNCRIP, SYNGAP1, SYT6, TAF15, TANC1, TARDBP, TEC,
TEK, TFCP2, TGFBR1, TGFBR2, TIAM1, TIE1, TJP1, TJP2, TLN1, TLN2, TNFRSF10A, TNFRSF10B, TNFRSF1A, TNK2, TNPO1, TONSL, TOP2A, TOP2B, TOP3B, TP53, TP53BP2, TP63, TP73, TPPP, TRAF2,
TRAF3, TRAF6, TRIB3, TRIM23, TRIM32, TRIM41, TSC2, TSSK6, UBE4B, UBR1, UBR5, UBR7, UHRF1, ULK1, UNC45B, UPF3A, USP39, USP45, UTRN, VAV1, VRK1, WAS, WT1, XIAP, XPNPEP1,
XPO1, XPO5, XPO6, XRCC5, YES1, YY1, ZDHHC17, ZFPM1, ZHX1, ZMYND8, ZNF135, ZNF227, ZNF282, ZNF346, ZNF746
